microRNA set: ZNF133
Species: Homo sapiens
Database: miEAA, miRTarBase mature

microRNAs (1):
hsa-miR-26b-5p
